Creb3l4 (cAMP responsive element binding protein 3-like 4)
Mus musculus, TFLink, small- and large-scale evidence

Targets (1):
- Edem1 (ER degradation enhancer, mannosidase alpha-like 1)
